cardiolipin synthase (CMP-forming) activity
Nakaseomyces glabratus CBS 138, Gene Ontology annotations

Catalysis of the reaction: a CDP-1,2-diacyl-sn-glycerol + a 1,2-diacyl-sn-glycero-3-phospho-(1'-sn-glycerol) = a cardiolipin + CMP + H+.

Identifier: GO:0043337
Synonyms: CDP-diacylglycerol-phosphatidylglycerol phosphatidyltransferase activity
Parent terms: is a phosphatidyltransferase activity
Aspect: molecular function
Evidence codes: IEA electronic annotation

Genes annotated directly (1):
- CAGL0G01925g: enables, IEA
